sulfate transport (GO:0008272)
Danio rerio, FishEnrichr library GO Biological Process 2018

Set type: genes annotated to a Gene Ontology biological process

Genes (14):
si:ch211-117c9, slc26a1, slc26a6.1, slc26a2, slc25a10b, si:ch1073-100f3, slc25a14, slc26a11, slc26a3.1, slc26a6l1, slc26a10, slc13a1, slc26a5, slc26a4
